# TG(18:1(11Z)/18:4(6Z,9Z,12Z,15Z)/22:6(4Z,7Z,10Z,13Z,16Z,19Z))

Organism: Homo sapiens
Source: Harmonizome dataset HMDB Metabolites of Enzymes
Set type: metabolite
Association: protein-metabolite associations by manual literature curation
Measurement: association by literature curation

Genes (34):
- APOA1 (apolipoprotein A1)
- APOA4 (apolipoprotein A4)
- APOA5 (apolipoprotein A5)
- APOB (apolipoprotein B)
- APOC3 (apolipoprotein C3)
- APOE (apolipoprotein E)
- CD36 (CD36 molecule (CD36 blood group))
- CEL (carboxyl ester lipase)
- CES1 (carboxylesterase 1)
- CETP (cholesteryl ester transfer protein)
- CPT1A (carnitine palmitoyltransferase 1A)
- CPT1B (carnitine palmitoyltransferase 1B)
- CPT2 (carnitine palmitoyltransferase 2)
- DGAT1 (diacylglycerol O-acyltransferase 1)
- DGAT2 (diacylglycerol O-acyltransferase 2)
- LIPA (lipase A, lysosomal acid type)
- LIPC (lipase C, hepatic type)
- LIPE (lipase E, hormone sensitive type)
- LIPF (lipase F, gastric type)
- LIPG (lipase G, endothelial type)
- LPL (lipoprotein lipase)
- MGLL (monoglyceride lipase)
- MOGAT1 (monoacylglycerol O-acyltransferase 1)
- MOGAT2 (monoacylglycerol O-acyltransferase 2)
- MOGAT3 (monoacylglycerol O-acyltransferase 3)
- MTTP (microsomal triglyceride transfer protein)
- P4HB (prolyl 4-hydroxylase subunit beta)
- PLB1 (phospholipase B1)
- PNLIP (pancreatic lipase)
- PNLIPRP1 (pancreatic lipase related protein 1)
- PNLIPRP2 (pancreatic lipase related protein 2 (gene/pseudogene))
- PNPLA3 (patatin like domain 3, 1-acylglycerol-3-phosphate O-acyltransferase)
- PNPLA4 (patatin like domain 4, phospholipase and triacylglycerol lipase)
- SLC27A1 (solute carrier family 27 member 1)

Link: http://www.hmdb.ca/metabolites/HMDB49595
